Organism: Homo sapiens
Source: Gene Ontology annotations
Aspect: biological process
Evidence codes: IDA direct assay; IEA electronic annotation; IMP mutant phenotype; ISS sequence or structural similarity; NAS non-traceable author statement

Genes annotated directly (16):
- C2 (complement C2): involved in, NAS PMID:12878586; NAS PMID:19302245
- C3 (complement C3): involved in, NAS PMID:12878586; NAS PMID:23901101; NAS PMID:27031863; IDA PMID:6225800
- C4A (complement C4A (Chido/Rodgers blood group)): involved in, NAS PMID:12878586; NAS PMID:19302245
- C4B (complement C4B (Chido/Rodgers blood group)): involved in, NAS PMID:12878586; NAS PMID:19302245
- CFB (complement factor B): involved in, NAS PMID:23901101; NAS PMID:27031863
- CFP (complement factor properdin): involved in, NAS PMID:23901101
- COLEC10 (collectin subfamily member 10): involved in, IDA PMID:24174618; IEA
- COLEC11 (collectin subfamily member 11): involved in, IDA PMID:24174618; IEA
- FCN1 (ficolin 1): involved in, IDA PMID:16116205
- FCN2 (ficolin 2): involved in, IDA PMID:10679061
- FCN3 (ficolin 3): involved in, IDA PMID:11907111
- MASP1 (MBL associated serine protease 1): involved in, IDA PMID:10679061; IDA PMID:11907111; IDA PMID:16116205; IDA PMID:22966085; 1 more
- MASP2 (MBL associated serine protease 2): involved in, IDA PMID:10679061; IDA PMID:11907111; IDA PMID:16116205; IDA PMID:22966085; 1 more
- MBL2 (mannose binding lectin 2): involved in, IDA PMID:22966085
- MYO18A (myosin XVIIIA): involved in, IMP PMID:21123169
- PLA2G5 (phospholipase A2 group V): involved in, ISS

Complexes and other annotated entities (20):
- Alternative pathway C3 convertase complex C3bBb: involved in, NAS PMID:27031863
- Alternative pathway fluid-phase C3 convertase complex C3(H2O)Bb: involved in, NAS PMID:27031863
- Alternative pathway pathogen cell-bound C3 convertase complex C3bBbP: involved in, NAS PMID:23901101
- Alternative pathway pathogen cell-bound C5 convertase complex C3bBbC3bP: involved in, NAS PMID:23901101
- Alternative pathway solid-phase C5 convertase complex C3bBbC3b: involved in, NAS PMID:27031863
- CL-LK-MASP1 lectin-protease complex: involved in, IDA PMID:24174618
- CL-LK-MASP2 lectin-protease complex: involved in, IDA PMID:24174618
- Classical and lectin pathway C3 convertase complex C4b2a-A: involved in, NAS PMID:19302245
- Classical and lectin pathway C3 convertase complex C4b2a-B: involved in, NAS PMID:19302245
- Classical and lectin pathway C5 convertase complex C4b2a3b-A: involved in, NAS PMID:12878586
- Classical and lectin pathway C5 convertase complex C4b2a3b-B: involved in, NAS PMID:12878586
- Complement C3b complex: involved in, IDA PMID:6225800
- FCN1-MASP1 lectin-protease complex: involved in, IDA PMID:16116205
- FCN1-MASP2 lectin-protease complex: involved in, IDA PMID:16116205
- FCN2-MASP1 lectin-protease complex: involved in, IDA PMID:10679061
- FCN2-MASP2 lectin-protease complex: involved in, IDA PMID:10679061
- FCN3-MASP1 lectin-protease complex: involved in, IDA PMID:11907111
- FCN3-MASP2 lectin-protease complex: involved in, IDA PMID:11907111
- MBL2-MASP1 lectin-protease complex: involved in, IDA PMID:22966085
- MBL2-MASP2 lectin-protease complex: involved in, IDA PMID:22966085

GO term: positive regulation of opsonization
Any process that activates or increases the frequency, rate or extent of opsonization.
Identifier: GO:1903028
Synonyms: up regulation of opsonization; up-regulation of opsonization; upregulation of opsonization
Parent terms: is a positive regulation of immune effector process; is a positive regulation of phagocytosis; is a regulation of opsonization
Regulates: positively regulates opsonization
